Disease: Osteogenesis Imperfecta
Species: Homo sapiens
Database: Comparative Toxicogenomics Database
Identifier: MESH:D010013

Marker or mechanism genes (4):
- COL1A1 (collagen type I alpha 1 chain): PMID 8757037
- P3H1 (prolyl 3-hydroxylase 1): PMID 18566967
- CRTAP (cartilage associated protein): PMID 18566967
- SPARC (secreted protein acidic and cysteine rich): PMID 1793673
